# aplasia/hypoplasia involving bones of the feet

Organism: Homo sapiens
Source: Harmonizome dataset HPO Gene-Disease Associations
Set type: phenotype
Association: gene-phenotype associations by mapping disease genes to disease phenotypes
Measurement: association by data aggregation

Genes (164):
FBN1, BMP2, PHF6, SMC1A, WNT10B, ARHGAP31, B3GALT6, CCBE1, FOXG1, DCHS1, BMPR1B, ROR2, PRDM16, SMC3, C12orf57, SKI, SMARCA2, BBS5, ADAMTSL2, WDPCP, NSUN2, OFD1, MIPOL1, ALOX12B, IFT27,
WNT7A, HBA2, CUL4B, NOTCH2, IFT172, NTNG1, COL2A1, SLC26A2, IHH, IFT140, DYM, KDM5C, TRIP11, ARL6, SULF1, LMBR1, RIPK4, FGFR1, HOXA13, DYNC2H1, TRPS1, ACVR1, MECP2, BBS10, LIG4,
TWIST1, NOTCH1, TTC8, CDKL5, TTC21B, CEP290, IFT122, CHSY1, GDF5, HDAC8, SETBP1, TP63, FLNA, RBPJ, NPR2, ADAMTS2, FAT4, SIX6, TRPV4, EZH2, ZDHHC15, GJA1, SMOC1, SLCO5A1, ADAMTS10,
MKKS, RAB23, SF3B4, RAB3GAP2, WDR35, LTBP2, PORCN, GABRD, IFT80, PIGV, BPNT2, BBS9, SALL1, FLNB, MGP, NDN, SNRPN, TBX3, BBS4, TBX22, HDAC6, RMRP, SHOX, BBS2, SOX9,
COMP, B3GLCT, KCNJ2, LZTFL1, GNAS, COL3A1, BBS12, RAB33B, ABCC9, INPPL1, PDE4D, PTHLH, SPART, WDR19, FAM111A, KCNAB2, DYNC2I2, NOG, RAD21, BBS7, COL11A1, CTSK, EOGT, KCNJ8, FMR1,
SALL4, FGFR2, DYNC2I1, DOLK, MBD5, PRKAR1A, CANT1, HOXD13, MYCN, PIGL, PHYH, FGFR3, BBS1, SMAD4, GPC3, FGD1, GHR, FIG4, UBE2A, TRIM32, DOCK6, HDAC4, RECQL4, SIL1, TBCE,
KMT2A, BMP4, MKS1, VPS13B, FBXL4, GPC4, HBA1, NIPBL, WDR81, MASP1, POC1A, DHCR7, ASXL1, NGLY1

Link: http://compbio.charite.de/hpoweb/showterm?id=HP:0006494
